Set: endocardium
Species: Homo sapiens
Database: Harmonizome dataset TISSUES Text-mining Tissue Protein Expression Evidence Scores
Description: A thin serous membrane lining the cavities of the heart. (BRENDA Tissue and Enzyme Source Ontology, BTO_0000387)
Set type: tissue
Association: protein-tissue associations from automated text-mining of biomedical literature
Measurement: association by text-mining

Genes (347):
COLQ, SCN5A, TBX20, NOTCH1, EFS, KCNQ1, GATA4, NFATC1, GATA5, PTH1R, IRX5, HAS2, GJA1, TERF2, FBLN1, IRX1, EDN1, CEMIP2, TPTE, TGFB3, NPPA, TBX5, VCAN, BMPR1A, NKX2-5,
CA5B, EVC2, TWIST1, GJC1, TGFB1, TBX2, KCNE1, BMP4, BMP2, GJA5, CRIP2, FN1, HEY1, NOS3, EDNRA, FBLN2, TGFB2, GATA6, NRG1, VWF, VEGFA, SCN3B, FGF16, HAND2, KCNA4,
IRX3, RYR2, MESP1, MYH6, GLB1, TIE1, THBD, ACE, BMP10, KNG1, FOXRED1, ISL1, MSX2, TNNI3, MANEAL, HEY2, IRX6, IRF6, TLL1, RAB39B, ADAM19, POPDC3, MYH7, SEMA3D, ALB,
ENHO, JARID2, TAL1, MSTO1, CDH5, MYBPC3, JAG1, SEMA4B, SMAD6, ARHGAP29, ALG10B, HAPLN1, DNAH8, SMURF1, ARL5A, LIMS1, ACSL1, KCNH2, MSX1, CRELD1, CGNL1, TBX18, PTPRM, F3, BRI3BP,
AP2A2, KCNE2, HAND1, ECE1, SOX9, BMPR1B, GUCY2C, NPR1, ENPEP, BMX, POPDC2, NOG, FBN2, F8, KCNA5, CDH2, CRLS1, MLX, NPY, TNC, PLN, MEF2C, MNX1, CHGA, PIK3C2A,
SLA2, TNNT2, CASQ2, RAET1E, SOX4, KCNJ11, PHF12, PARD6A, ALDH1A2, ERBB3, FGF20, DEPP1, MKLN1, EIF2B5, TTN, CORO1B, HEYL, CS, NECTIN1, PLVAP, EFNA1, AMH, THOP1, ADAMTS1, KCNC1,
TIMP4, ADAMTS18, FGF8, TNRC6A, DOK4, GFRA3, EFNB2, FLT1, EDN3, ETS1, RASIP1, ODAM, ROCK1P1, MECOM, PCLAF, GJA4, CASQ1, TH, PLAT, TBX1, CSRP3, MMP2, HCN4, BAZ2A, KLF10,
MBNL1, BLVRA, RAB5B, PDSS1, ZFPM2, HHEX, KALRN, ADRB1, MB, TAC1, TCEA1, CDH11, SEMA3A, ETV1, IGLV2-14, SEMA6D, ERBB4, MYL2, ROCK1, IL17C, ALG10, APLNR, POSTN, PRSS30P, PARP15,
HS3ST1, ACTC1, GRAP, COL12A1, NPNT, HBA1, FAM131C, GATA2, ADM, ERAS, SMUG1, EPHA3, DNAJC5, LYZ, KCND2, HBA2, FGF2, PITX2, ZYX, NFATC3, MYSM1, PROC, ACVR1, GFRA2, TMSB4X,
FOXC1, KCNK2, KCNJ2, SMAD4, PPT1, MON1A, RNASE3, MLC1, NEFM, CIC, SERPINE1, FTL, SOD2, DSE, NLRP10, NPAT, ERG, IRX4, FTH1, HDAC5, OAZ3, CD34, PRB3, APLN, RXRA,
SMAD2, CSRP2, ACKR3, TPM1, PTPN11, COL13A1, LARGE2, SNAI1, MMP9, UTS2, PARP14, NOVA2, AFG2A, TFPI, FOXP1, ID2, FBL, F2, FOXO4, TNNI2, HTRA2, UBR5, ETV2, POLE, ZBTB48,
CMA1, PRKD2, RREB1, VCAM1, WNT9A, PRKAG2, CHST11, EPX, WNT1, COL2A1, ADAMTS5, QRSL1, POPDC1, NOS1, DAND5, PPIF, COL5A2, ACAN, GZMM, SLA, NCAN, DAB2IP, USO1, CRP, TAGLN,
TFAP2B, PDLIM1, TNKS2, MYH4, ENTPD8, CD59, WNT2, IRX2, SEBOX, NPR3, WT1, FBLL1, A1BG, FRZB, IDUA, GABRD, SULT4A1, TNF, PID1, NOTCH4, ECE2, MORF4, PAX3, CALCRL, TTR,
CALCA, SMAD3, SLC19A2, MAN2B1, EMILIN1, LYVE1, PPBP, SEMA5A, GLRA1, IGLV3-9, SOX17, ACHE, ABCC8, MRC1, MDM4, LYL1, CD68, CPLX1, MMP15, ENTPD3, ITGA7, TPM4
